Organism: Caenorhabditis elegans
Source: Alliance of Genome Resources disease annotations
Evidence codes: IEA electronic annotation

Associated genes (1):
- pnpt-1 (polyribonucleotide nucleotidyltransferase): implicated via orthology, IEA based on PNPT1 (Hsa)

Disease: spinocerebellar ataxia 25
An autosomal dominant cerebellar ataxia that is characterized by ataxia and sensory neuropathy, has material basis in repeat CAG expansion on chromosome 2p15-p21.
Identifier: DOID:0050974
Synonyms: SCA25; spinocerebellar ataxia type 25
Parent terms: is a autosomal dominant cerebellar ataxia
